Disease: Hypoplasia of olfactory tract
Species: Homo sapiens
Database: DisGeNET, all sources
UMLS: C1856655
Class: Finding

Score 0.1 to 0.3 (9):
PDE6D, SOX9, OFD1, KIAA0753, TCTN3, TMEM216, CPLANE1, FAM149B1, KIF7
